Organism: Homo sapiens
Source: Harmonizome dataset DISEASES Text-mining Gene-Disease Association Evidence Scores
Set type: disease
Association: gene-disease associations from automated text-mining of biomedical literature
Measurement: association by text-mining

Genes (213):
JAK2, JAK1, MPL, THPO, TET2, CD34, ASXL1, CALR, ITGB3, CD177, TGFB1, FIP1L1, SH2B3, EZH2, SRSF2, IDH1, VPS45, TYK2, PDGFRB, FEN1, PDGFRA, BCR, RARS1, PPBP, NFE2,
PIGA, IDH2, ABL1, AGO2, JAK3, MPO, CD33, EPO, FGFR1, JARID2, EPOR, IFNA2, ALPG, ALPP, ALPL, IFNA1, PF4, ITGA2B, FN1, DNMT3A, SETBP1, FGF2, INTS3, FKBP5, U2AF1,
IKZF1, GARRE1, PPP1R16B, SETD2, SH3D19, FLT3, GP1BA, PTH, VWF, EZH1, FXYD5, SOX30, ZNF77, SUZ12, MLLT3, RNF6, GARS1, IL3, RUNX1, HMGA2, CD19, MTOR, CSF3R, GPX8, F8,
SCLT1, CSF2, ACP3, EMC10, ETV6, LYZ, CD7, FKBP4, ELN, G6PD, TNFRSF11B, CD68, RASA3, VAV1, CARD6, PKLR, STAT3, PJA1, HRAS, IMPA1, ARID4B, MREG, OLFM4, ORAI2, TF,
FAIM, SGMS2, PKM, NAAA, DEFA4, SOCS2, BCL2L1, RPN1, MIR190A, HDAC9, CEP43, FGF12, STAT5B, JADE1, MASTL, PGM1, ORAI3, ZFPM1, CD9, NFATC4, MACROD2, LOX, SSBP2, CALM3, CALM2,
CALM1, HYDIN, F2, IRAK2, GAS2, BACH1, ITGA5, TP53, SCRIB, PDGFA, FTH1, FTL, HOXB6, LRBA, TAC4, SELP, SOCS3, NDUFS7, LCK, CD36, SLCO2A1, FAT4, AKT1, STIM2, HAUS3,
FGR, RNF19B, ZMYM2, CD164, PCM1, MCAM, PDGFB, ITGAM, GFI1B, HOXB8, CXCL12, CEACAM8, BMP10, CBL, HOXB5, NGFR, CACNA2D4, CD59, KRAS, HMGB3, ARID4A, HOXB3, NRAS, F5, TGFBR2,
SEBOX, IL2RA, CDK13, IL1A, NFIB, FGF1, WT1, STX16, LYN, DEK, PCNA, CMAS, TNF, CD63, CSF1, EP300, TIMP1, IFI27, INSIG1, GYPC, PHYH, STAT5A, MIR223, GRB2, HLA-C,
ABCB7, BNIP3, CD5, CSF3, IGHA1, CLEC11A, BMP8B, BMPR1B, HDAC6, NF1, NPRL3, SHOC2, INTS11

Gene set: myelofibrosis
A myeloma that is located_in the bone marrow which results_in bone marrow being replaced by fibrous (scar) tissue. (Human Disease Ontology, DOID_4971)
